Pou5f1 (POU domain, class 5, transcription factor 1) (part 3 of 9)
Mus musculus, UniBind robust binding sites

Method: ChIP-seq peaks with a well-placed motif match, within 1000 bases of a transcription start site; from most of the collection's experiments

Genes with a site, most supported first, continued:
Gm43439, Spry1, Gm20402, Gm25132, Gm20754, Gm3513, Sprr1a, Reg4, Gm42702, ENSMUSG00000104973, Wdr47, Gm29151, Rwdd3, Pde5a, Snora24, Gm42974, Bdh2, Syde2, Gm42541, Gm43487, Gm24016, Trp53inp1, Otud6b, Klf4, Tmem268,
ENSMUSG00000084718, Snapc3, Tut4, Gm12868, Ccdc30, Cited4, Thrap3, Bsdc1, Marcksl1, Tmem222, Grhl3, Sh2d5, Mfn2, Plch2, Cdk6, Slc25a40, Fastk, Rheb, Dnajb6, ENSMUSG00000053121, Ift172, Pisd, Cpeb2, Gm43022, Gm43648,
Gm43793, Lin54, ENSMUSG00000088742, Cdc7, Dipk1a, Ficd, Gm43274, Zcchc8, Sbds, Hip1, Plod3, Znhit1, Fam20c, Brat1, Aimp2, ENSMUSG00000079109, Mm2pr, ENSMUSG00000107387, Slc25a13, Gm36406, Lsm8, ENSMUSG00000106874, Mest, Gm23010, Gm26008,
Mir704, Hoxaas2, BB365896, Gm45060, ENSMUSG00000108780, Gm44012, Sfxn5, Tprkb, Nat8f1, ENSMUSG00000107798, Ruvbl1, Fbln2, Tmf1, Gm43912, Tamm41, Necap1, Ndufa9, Smim10l1, Gm44086, Zfp524, Gm44973, Zfp865, Or6z7, Rnf225, Calm3,
Polr1g, Clptm1, Nectin2, Tmem147, Tmem147os, Akt1s1, Tbc1d17, Mir707, Med25, Ppfia3, Mtag2, Dbp, Sergef, ENSMUSG00000109624, Nipa2, ENSMUSG00000087178, Cib1, Gdpgp1, Prcp, Tenm4, Rsf1os1, Gm45687, Trim6, Trim12a, Eif4g2,
Gm55889, ENSMUSG00000109445, Kif22, Kat8, Fus, Glrx3, Gm7380, Ifitm1, Taldo1, Tspan32os, Evi5l, Gm45164, Fnta, Gtf2e2, Dusp4, Dlc1, Ddx60, Gm45418, Lsm4, Myo9b, Haus8, Dda1, Zfp961, Ttc29, Adgrl1,
ENSMUSG00000074178, Siah1a, Heatr3, Mir7071, Gm45640, Aktip, Katnb1, Atp6v0d1, ENSMUSG00000104168, Mir3473d, Aars1, Taf1c, Arv1, Ttc13, Cep57, Pin1, Gm47716, Ddx25, Pus3, Hyls1, Pate2, Gm16096, 4930448E22Rik, Dmxl2, Thsd4,
Gm16759, Smad6, Rab11a, Mtfmt, Ciao2a, Gm4978, Mindy2, ENSMUSG00000097211, Gnb5, Leo1, Tmod3, Elovl5, Ripply2, Cyb5r4, ENSMUSG00000100825, Rnf123, Prkar2a, Cdc25a, Smarcc1, Rpl14, Gm26797, Tmem42, Gm9856, Gm49323, Gm47183,
Pcsk1n, Slc25a5, Eif2s3x, Pja1, 5530601H04Rik, Hmgn5, Sh3bgrl, Gprasp1, Armcx5, Dcx, Foxr2, Klhl34, ENSMUSG00000087505, ENSMUSG00000102766, Lgsn, Gm37905, Actr1b, Gtf3c3, ENSMUSG00000103822, ENSMUSG00000094290, Zfand2b, Ackr3, Pask, Ppp1r7, Gm23181,
Serpinb7, Gm36951, Pik3c2b, Ube2t, Aspm, Tor1aip2, Rabgap1l, Mir199a-2, Cnst, Gm38359, Aida, Mtarc2, Rcor3, Gm10516, Gm37055, G0s2, Mthfd1l, Fbxo5, Nup43, Shprh, ENSMUSG00000111888, Gm47693, Ak9, Dnajc12, Jmjd1c,
Cabcoco1, Gm47211, Ube2g2, Rrp1, ENSMUSG00000112652, Hacl2, Pmch, Anks1b, Gm4800, ENSMUSG00000065296, Gm33782, Gm34921, ENSMUSG00000096357, Dyrk2, Marchf9, Stat6, Or9r3, Limk2, Pes1, Kremen1, Gm22123, ENSMUSG00000086839, Purb, Meis1, Vps54,
Ugp2, Eml6, Rars1, Clint1, Zfp354b, Or2t45, Gm45605, Dbil5, Gemin4, Taok1, Omg, Brip1, Brip1os, Rnft1, Coil, Phb1, Phospho1, Gm29202, Sp2, Gsdma3, Ezh1, Ifi35, Nmt1, Gosr2, C130046K22Rik,
Kpna2, Map2k6, Slc39a11, Nat9, Slc38a12, Mif4gd, ENSMUSG00000056032, Septin9, Gm11752, Card14, Dnajc27, Wdr35, Sh3yl1, Acp1, Dus4l, Cog5, ENSMUSG00000099407, Klhl28, Gm25970, Ppm1a, Slc39a9, Mideas, Gm38355, ENSMUSG00000064972, 1700064M15Rik,
Vrk1, Hsp90aa1, Net1, ENSMUSG00000113313, H4c9, Vmn1r217, Gm22452, Gm26688, Gm48548, Caml, Slc25a48, 1810034E14Rik, Prxl2c, Zfp458, Zfp87, Gm26965, Nr2f1os, Tmem167, Xrcc4, ENSMUSG00000097022, ENSMUSG00000042590, Gm37427, Gm37907, Pdhb, Atxn7,
Kat6b, Zfp503, Dnah1, Gm49217, Ncoa4, Gm48912, Traj23, Lrp10, ENSMUSG00000115767, Gm16973, Pbk, Dock5, ENSMUSG00000114833, Sorbs3, Mir320, Klf5, Ccdc152, Gm10250, Slc1a3, Gm49216, Gm49285, Mtdh, Azin1, Tyw2, ENSMUSG00000097493,
ENSMUSG00000099295, Sack1h, Slc39a4, Maff, Ndufa6, ENSMUSG00000116350, Hdac10, Alg10, Mir7648, Slc38a1, Senp1, ENSMUSG00000097150, Lmbr1l, Nlrc3, Hapstr1, Pdxdc1, Gm15868, Top3b, ENSMUSG00000088993, Med15, Dgcr8, Dnajb11, Tbccd1, Eif4a2, Parp14,
Parp9, Mir3081, Arl6, Gabpa, Usp16, 4931406G06Rik, ENSMUSG00000076304, Gm49953, 1700010I14Rik, Gm5165, Prss41, Gm50026, Gm50295, Tcp11, Gm50103, Rrp1b, Gm50127, AA388235, Atp6v1g2, Nfkbil1, Gm20442, ENSMUSG00000092224, Runx2, Supt3, Hsp90ab1,
Ubxn6, Hdgfl2, Vmac, Nrtn, Gm50091, ENSMUSG00000103138, Rmc1, Kctd1, Dsc1, Etf1, Pcdhgb7, Pcdhgc4, Ccbe1, Gm15958, St8sia5, Tshz1, ENSMUSG00000117948, Cpt1a, Tmem223, Polr2g, Prune2, Rfk, 2410080I02Rik, Asah2, Pank1,
ENSMUSG00000117793, Pgam1, Mir6405, Cuedc2, Gpam, ENSMUSG00000118099, Grk5, Celf2, Mindy3, Cacnb2, Gm13347, Gm13362, Dpp7, Traf2, Olfm1, Gm13402, Tbc1d13, Miga2, Tor2a, Zbtb43, Gapvd1, Gltd3, Psmb7, Gm13504, Cytip,
Cd302, Scn2a, Gm13672, Ift70a1, ENSMUSG00000111834, Ddb2, Phf21a, Prrg4, Eif3m, ENSMUSG00000074981, Ubr1, Pced1a, Cdc25b, Mcm8, Trmt6, Gm36967, Kif16bos, Dstn, Snx5, Mgme1, Cstdc2, Zfp937, Trib3, 1700060C20Rik, D630003M21Rik,
Dhx35, Hey1, ENSMUSG00000088115, Pik3ca, Dcun1d1, ENSMUSG00000085655, ENSMUSG00000087457, Abhd18, Sclt1, Gm31415, Cog6, Nhlrc3, Gm26671, Gm20128, Ssr3, Gm50014, Adam15, Crtc2, Rorc, Rfx5, Cimap3, ENSMUSG00000106093, ENSMUSG00000092666, ENSMUSG00000104960, Gm43010,
ENSMUSG00000086679, Larp7, Zgrf1, Lamtor3, Gm43689, Gtf2b, Clca4b, Fubp1, Gm11891, Rars2, Orc3, Arhgef39, Zfp462, Dnajc25, Gm11220, Gm11228, Lurap1l, ENSMUSG00000083385, Dynlt5, 4930522H14Rik, Btbd19, Dmap1, Kdm4a, Gm8439, Meaf6,
Gm12932, Zbtb8a, ENSMUSG00000082468, Med18, Tent5b, Srrm1, Gm13059, Dhrs3, Kif1b, Spsb1, Slc35e2, Sema3d, ENSMUSG00000059244, Selenoi, Ctbp1, Trmt44, Tbc1d1, Gm43769, Gm26725, Gnpda2, Gm16579, Gm43055, Cxcl5, Cnot6l, Gm9850,
A430073D23Rik, Gm35315, Golga3, ENSMUSG00000086247, Pus1, Tmem116, Erp29, Gm43797, Kmt5a, Cux1, Nyap1, Ap4m1, Mcm7, Mafk, Fam220a, Smim10l3, Uspl1, Tmem209, Ssmem1, Cpa5, Gm23435, Osbpl3, Gm15050, Nod1, Herc3,
Gm1070, ENSMUSG00000079511, Ccdc142, Rab11fip5, Cct7, Pradc1, ENSMUSG00000107751, Tatdn2, Rpl32, Gm44076, Kdm5a, Atp6v1e1, Aicda, Gapdh, Itfg2, Gm44247, Wbp11, BC049715, Ldhb, Rep15, Nop53, ENSMUSG00000093249, ENSMUSG00000065893, Gm24708, Trappc6a,
Zfp607b, Zfp850, Eid2b, Hnrnpl, Yif1b, Sipa1l3, Cep89, Faap24, Gm38285, Ctu1, Gm45619, Sack1e, Emp3, ENSMUSG00000065227, Folh1, E230029C05Rik, Gm45182, Ankrd42, Gm37008, Ndufc2, Ppme1, C2cd3, Gm45688, Rnf141, Calca,
Sox6, Ndufab1, Ino80e, Hirip3, Gm21984, Fbxl19, Setd1a, Dpysl4, LTO1, Bc1, Gm44797, Ankrd10, Mir7238, Gm16933, Hgsnat, ENSMUSG00000049476, Gm34533, ENSMUSG00000110374, ENSMUSG00000045746, Mvb12a, 1700030K09Rik, Lonp2, Gm45854, Cenpt, Gm22085,
Nqo1, Zfp612, ENSMUSG00000089344, Spire2, Trim67, Zfp1006, ENSMUSG00000092896, Chordc1, ENSMUSG00000097439, Sir2l1, Rpusd4, Gm47945, Gm28119, ENSMUSG00000111511, Hinfp, Gm47204, Scn2b, Alg9, ENSMUSG00000092965, Cul5, Chrna5, Hexa, 2300009A05Rik, Rpl4, Zwilch,
Hacd3, ENSMUSG00000089450, Gm22145, Bnip2, Gm28731, Nedd4, Myo5c, ENSMUSG00000092581, Gm28477, Gm25125, Prss35, 9430037G07Rik, Gm10634, Mthfsl, Pls1, Faim, Pik3cb, Dbr1, Ppp2r3a, Gm37200, Mirlet7g, Mlh1, Epm2aip1, Limd1, Gripap1,
Slc35a2, Wdr13, Cul4b, Dlg3, Cox7b, Atp7a, Zrsr2, ENSMUSG00000097797, Mir5103, ENSMUSG00000102336, Gm28415, Cnnm3, Tsga10, ENSMUSG00000103531, Gm37707, Asnsd1, Gm28551, Asdurf, Gm25502, Cdk15, Eef1b2, Ndufs1, Gm28981, Abcb6, Gm37738,
Ecel1, Sned1, Zranb3, R3hdm1, Dyrk3, Gm29257, Gm38140, Lgr6, Lhx9, 4933436E23Rik, Gm9687, Swt1, Trmt1l, Shcbp1l, Glul, Gm37648, Gm37731, Fmo6, Ntmt2, Gm37559, Mgst3, Lmx1a, Gm37950, Gm37463, Akt3,
Tfb2m, Gm38169, Lin9, Enah, Susd4, 4930488B22Rik, Rab3gap2, Gm55759, Nek2, Gm38037, Sertad4, Mir3962, Gm48068, Map3k5, ENSMUSG00000094033, Gm30698, Dse, Fig4, Gm47562, Gm47017, Gm17148, Chst3, ENSMUSG00000087774, ENSMUSG00000037747, Smarcb1,
Thop1, ENSMUSG00000053603, Zfp873, Tdg, Gm26357, Gm32468, ENSMUSG00000112246, Caps2, Gm49344, 9230105E05Rik, Mon2, Rbms2, Rab5b, Cd63, Gm24000, ENSMUSG00000086911, Peli1, Tenm2, Ccnjl, Cyfip2, Mgat1, Clk4, Msantd5l, Hspa4, Zcchc10,
A430108G06Rik, Slc36a3os, ENSMUSG00000072898, 1700007J10Rik, Alkbh5, Dhrs7b, Map2k3, Aldh3a2, Myocd, Sox15, Zbtb4, 2810408A11Rik, Neurl4, Pld2, ENSMUSG00000072768, Mir22hg, Nsrp1, Mir423, Suz12, Slfn5, Cltc, Mtmr4, ENSMUSG00000078706, Lasp1, B230217C12Rik,
Erbb2, Gm12359, Casc3, Krt13, Tubg2, Rundc1, Gm27029, Ptges3l, LOC666331, Arl4d, Kif18b, Gm11622, Smurf2, Sox9, Grb2, Tmem94, Usp36, Pycr1, Dus1l, Ttc32, Odc1, Gm47705, Tmem18, ENSMUSG00000089043, Eapp,
Psma6, Sec23a, ENSMUSG00000113429, Togaram1, Mdga2, Sos2, Snapc1, Mir5135, ENSMUSG00000112545, Zfp410, Gm47484, Gm40557, Dync1h1, Gm35558, Mok, 4921507G05Rik, Traf3, 9230104M06Rik, Mir153, Sp8, Zfp184, Gm11280, Gm11292, H1f2, Gm18881,
Serpinb9, Serpinb6c, Snrnp48, Tmem170b, ENSMUSG00000113037, Mxd3, Kif27, Gm47603, Ercc6l2, Zfp455, Tent4a, Gm47467, ENSMUSG00000089827, Rasa1, Cox7c, Ssbp2, Arhgef28, Bdp1, ENSMUSG00000105411, ENSMUSG00000089785, Pofut4, Chchd1, ENSMUSG00000097577, Arf4, ENSMUSG00000090861,
Anxa8, Sftpd, ENSMUSG00000115056, Gm32857, ENSMUSG00000115275, Cnih1, Gm48933, ENSMUSG00000115827, Sall2, Trav5-2, Trav12-2, Pck2, Sdr39u1, ENSMUSG00000058581, Rp1l1, Bnip3l, Adamdec1, Stc1, Rb1, Rap2a, ENSMUSG00000115652, Btf3-ps4, Dab2, Dap, Fbxo43,
Col14a1, Ntaq1, ENSMUSG00000098308, Gm49409, Zfat, Zfp707, Plec, Mcat, Chkb, ENSMUSG00000079242, Gm44502, Pced1b, Ccdc184, ENSMUSG00000116223, Gm21917, Eif4b, Pfdn5, Tarbp2, Hmox2, Mgrn1, Carhsp1, Rsl1d1, 2610020C07Rik, Ercc4, Arvcf,
Mrpl40, Klhl24, Gm24616, Gm31814, Lsg1, Apod, Pigz, Gm49731, Lrch3, Umps, Gm49567, Cd80, Cfap44, Cd47, Ftdc2, Or5h25, 4930547E14Rik, Nsun3, Paxbp1, Morc3, ENSMUSG00000077789, Agpat4, Sod2, Zfp944, Zfp758,
Ube2i, Lmf1, Rhot2, Pdxk-ps, Cyp4f39, BC051226, Atf6b, Gm20530, Apobec2, Gm18735, Tbc1d5, Gm41609, Gm55377, Atl2, Galm, Sos1, Map4k3, ENSMUSG00000054957, Slc8a1, Rock1, ENSMUSG00000117536, Sil1, Gm50149, Pfdn1, Tcerg1,
Katnal2, Txnl4a, Slc66a2, Gm47272, Tmem134, Macrod1, Gm25855, Gm25894, Uqcc3, Eef1g, Asrgl1, Tmem109, ENSMUSG00000088601, Gm34432, Uhrf2, Dkk1, Tbc1d12, Hells, ENSMUSG00000097740, Arhgap19, Cacul1, Rpp38, Dclre1c, Mir669h, Mir669i,
ENSMUSG00000080686, 4930426L09Rik, Pip4k2a, Hnmt, Mir1954, B3galt9, Or1j9-ps1, Strbp, ENSMUSG00000085201, ENSMUSG00000100135, Acvr1, Itgb6, Haglr, Ttn, Pde1a, ENSMUSG00000064193, Or5d16, Harbi1, Slc35c1, 4930527A07Rik, Oip5os1, ENSMUSG00000087056, Gm29010, Vps16, Snap25,
4933406D12Rik, Foxa2, Gm28450, 1700003F12Rik, Pigu, Uqcc1, Ndrg3, Slc12a5, Pard6b, Dok5, Tfap2c, Rae1, ENSMUSG00000078868, Hnf4g, Mrps28, Tmem212, Mecom, Gm6639, Gm10728, Gm43804, Proser1, Gm42842, Selenot, P2ry13, Aadac,
Nmd3, Gm42476, Plrg1, Nes, Muc1, Slc39a1, Sec22b, Gm15999, Gm43260, Mov10, Prpf38b, Olfm3, Alg14, F3, Usp53, ENSMUSG00000092701, Pla2g12a, Cyp2u1, ENSMUSG00000097761, Gbp3, Ttll7, Chchd7, Rbm12b1, ENSMUSG00000087049, Gm12371,
Atp8b5, ENSMUSG00000083541, Elp1, Abitram, Ecpas, Bspry, Pgm1, Pars2, Ndc1, 4930407G08Rik, Nrdc, Eri3, Hivep3, Cdca8, Airim, Stk40, Gm12937, Tmem35b, Adgrb2, ENSMUSG00000081647, Syf2, Cdc42, Gm21969, Pramel12, Zfp600,
Plekhn1, Noc2l, Dbf4, Gm29066, Fam185a, Ccdc146, Napepld, Srpk2, Tomm7, 2900005J15Rik, En2, Ube3c, Cgref1, Slc5a6, Atraid, Ppp1cb, 5830416I19Rik, ENSMUSG00000093780, Pds5a, Ociad2, ENSMUSG00000106735, Polr2b, Noa1, Cenpc1, Gm9958,
ENSMUSG00000088777, Cfap299, Coq2, Gm36793, ENSMUSG00000104684, ENSMUSG00000105826, Gm43592, Tmem175, Gak, Gm42797, Setd1b, Snrnp35, Tctn2, Mrps17, Cct6a, Gm42588, Wbscr25, Dtx2, Stag3, Tex26, N4bp2l2, 4930528H21Rik, Tmem106b, Fam3c, Smo,
Podxl, Tcaf2, Tpk1, Gpnmb, Gprin3, Gm44130, Rtkn, Kbtbd12, Trnt1, Sumf1, Gm44157, Snora7a, Bid, Gm5112, St8sia1, Irag2, Kmt5c, Zfp628, Fosb, Bloc1s3, Gm23921, Blvrb, Gm44632, Gm35611, E130304I02Rik,
Pold1, Rps11, Tead2, Gys1, Ruvbl2, Gm44913, Ramac, Gm22177, Eed, Capn5, ENSMUSG00000055446, Emsy, Coa4, Taf10, Mrpl17, Mapk3, Kctd13, Qprt, Zfp553, Zfp764, Stx4a, Bub3, Tex29, Adgra2, Gm26978,
Cnot7, Adam20, Tll1, Tktl2, ENSMUSG00000111594, Zfp868, Mir6769b, Gm45574, Palm3, Mri1, Mt4, 4933406B17Rik, Gm31518, Cmtr2, Exosc6, Slc7a5, Gm37497, Smarca4, Gm16164, ENSMUSG00000077483, Or8b35, Ubash3b, Mir125b-1, Tecta, Gm30373,
Fxyd6, 4931429L15Rik, 4930550C14Rik, Acat1, Csk, 1600029O15Rik, ENSMUSG00000052143, Gm37234, Scg3, Mlip, Phip, Cep162, Adamts7, Dzip1l, Nck1, Mrpl3, Gm37436, Ndufaf3, Osbpl10, Acaa1a, Xylb, Xirp1, Sec22c, ENSMUSG00000110834, Ftsj1,
Cdk16, Elf4, Magea13, Ikbkg, ENSMUSG00000081292, Maged2, Tsr2, G530011O06Rik, ENSMUSG00000054493, Msc, Defb41, Nabp1, Aox1, Bzw1, Cflar, Mpp4, Platr12, Klf7, Gm28982, Epha4, Gm28386, Tm4sf20, Krtap28-13, Gigyf2, Gm15376,
Arl4c, Gm37934, Gm17973, Il10, Mdm4, Timm17a, Kif21b, Gm15850, Gm37749, Rnf2, Rgl1, Dhx9, Axdnd1, Gm32569, Gm7626, Gm24836, Sde2, Mtarc1, Lyplal1, Gm15867, ENSMUSG00000110983, Ppil4, Gm48728, B230208H11Rik, ENSMUSG00000112102,
Abracl, Map7, Bclaf1, ENSMUSG00000069713, Myb, Slc2a12, Arg1, Fyn, Rev3l, Cdc40, Foxo3, D030045P18Rik, Gm24285, Psap, Dna2, Gm48025, Sumo3, Gm49325, Agpat3, C2cd4c, Tpgs1, Gm48495, Cbarp, Mknk2, Tjp3,
ENSMUSG00000111478, Gm16270, Metap2, Vezt, Gm49628, Nr2c1, Alx1, Rab3ip, ENSMUSG00000112417, Lrig3, Dbnl, Tmed4, ENSMUSG00000085091, Gm12043, Dema1, Vrk2, ENSMUSG00000068314, Prorsd1, ENSMUSG00000085165, Nprl3, Tlx3, Gm12116, Gm12131, Rpl9-ps2, Gm12192,
Rufy1, ENSMUSG00000086039, Gm12273, Cenpv, Cox10, ENSMUSG00000087497, Ndel1, ENSMUSG00000072809, ENSMUSG00000088787, Kdm6bos, Bcl6b, Abr, Gm45027, Sez6, Gm23219, ENSMUSG00000081304, Mrpl27, Eme1, Hoxb5, Gm11939, Rpl27, Tmub2, Ccdc43, Kansl1, Gm11661,
Gm22000, Cyb561, Gm9910, Map3k3, Polg2, Cacng5, Gm11656, E030025P04Rik, Cdc42ep4, Nt5c, Slc25a19, Jmjd6, Mettl23, ENSMUSG00000085548, Actg1, Mir6935, Sirt7, Mir6936, Qtgal, Dtnb, Gm22845, ENSMUSG00000097627, Gm36495, Slc66a3, Gm49326,
ENSMUSG00000066553, Gm48237, Stxbp6, Sptssa, Rpl31-ps17, Nemf, ENSMUSG00000099250, ENSMUSG00000105145, ENSMUSG00000105398, Lrrc9, Gm8075, Plekhg3, Map3k9, ENSMUSG00000113303, Rbm25, Entpd5, Cipc, Gm48062, Gm48586, Syne3, Evl, Crip1, Sp4, ENSMUSG00000086265, Adarb2,
Dip2c, Mtr, Gm47021, Gm5445, Gm48491, ENSMUSG00000087872, Gm48621, Cdk13, H4c2, ENSMUSG00000075029, Ripor2, Prl3c1, Serpinb9b, Gm47127, Eef1e1, Mylip, Gm26651, Higd2a, Nop16, Gm30709, Gm7762, Gm17039, Gm28044, Zfp953, Srd5a1,
Adamts16, Cep72, Pdcd6, Gm46430, Rasgrf2, Otp, Gm48049, Nln, 3830408C21Rik, Depdc1b, ENSMUSG00000090358, Plpp1, Fst, Gm11100, Il3ra, Sec24c, Gm23502, Stimate, Ogdhl, Lgals3, Ttc5, Chd8, Gm26328, Trav7-1, Trdd1,
Homez, Pabpn1, Eef1akmt1, 1700039M10Rik, Spata13, Pinx1, Fbxo16, ENSMUSG00000114621, Rhobtb2, Lrch1, Rgcc, Kbtbd7, Kbtbd6, Gm49219, Commd6, ENSMUSG00000114980, Rbm26, Gm48937, 9330188P03Rik, Gm49179, 2610035F20Rik, Amacr, Gm8341, Ropn1l, Gm49208,
Gm34093, Gm49097, Gm25007, Gm23848, Sntb1, Tbc1d31, Zhx1, Gm29394, ENSMUSG00000098595, Lynx1, Gpaa1, Mroh1, Kifc2, Rpl8, Eif3d, Polr2f, 1700088E04Rik, Zc3h7b, Pacsin2, Tspo, Tbc1d22a, Hdac7, Fam186a, Tns2, Gm25805,
ENSMUSG00000116525, ENSMUSG00000116324, P2rx6, Lrrc74b, Alg3, Mir6362, Gm24201, Snora81, ENSMUSG00000104599, Iqcg, Rpl35a, Snx4, Golgb1, Gm49599, 4932412D23Rik, Boc, Gm5406, Trmt10c, Gm49579, Cldnd1, Crybg3, Gm49659, Gm25038, ENSMUSG00000116885, Krtap15-1,
Gm49709, Ifnar1, ENSMUSG00000116927, Dyrk1a, Hmgn1, Gm16050, Zfp820, Gm49951, Zfp13, Paqr4, ENSMUSG00000117488, Rnps1, Spsb3, Nubp2, Dusp1, ENSMUSG00000094969, Ggnbp1, Srsf3, Gm16196, Gm50102, Ndufv3, Cyp4f41-ps, Zfp472, Zfp81, Daxx,
Neu1, Bag6, Gm22589, Ppp1r18, Adgrf4, F630040K05Rik, Srf, Mea1, Klhdc3, Pex39, Rpl7l1, ENSMUSG00000089208, Mdfi, Gm37966, Sh3gl1, Ranbp3, Ndufa11, Dus3l, Akain1, ENSMUSG00000096988, Spast, Strn, Dhx57, Dync2li1, Gm49969,
Ston1, Mir1b, ENSMUSG00000095438, Mir1a-2, Ss18, ENSMUSG00000071867, Egr1, Tmco6, Lars1, ENSMUSG00000099024, Csnk1g3, Gm50227, Pcyox1l, Gm50352, Mex3c, BC031181, Gm50313, Gm37015, Ctdp1, Nfatc1, Gm50311, Cyb5a, Tmx3, Mrpl21, Ighmbp2,
Kdm2a, Dpp3, Sf3b2, Gm50203, Mus81, ENSMUSG00000043488, Spindoc, Plaat5, Stx5a, Zbtb3, ENSMUSG00000024658, Tmem216, Gna14, ENSMUSG00000068466, ENSMUSG00000117964, Slc35g1, ENSMUSG00000117848, Kcnip2, Gm24610, Trim8, Slk, Smc3, Gm50402, ENSMUSG00000092655, Eif3a,
Sec61a2, Sfmbt2, Vim, Stam, Stamos, ENSMUSG00000083305, Rabl6, Sec16a, 0610009E02Rik, Surf6, Spout1, Ptges, Fubp3, Fbxw2, Cntrl, Ggta1, Mmadhc, Gm13483, Gm13497, Prpf40a, Gm13572, Ttc21b, Ubr3, Sp5, Dlx1,
ENSMUSG00000084794, Osbpl6, Sestd1, Fam171b, ENSMUSG00000097187, Or5j3, ENSMUSG00000091037, Accsl, Alkbh3os1, Caprin1, Gm24644, Cd59b, Fam98b, Thbs1, Disp2, Dnajc17, Zfyve19, Nusap1, Oip5, ENSMUSG00000081967, Trim69, Duoxa1, Mertk, Lrrn4, Gm14210,
Otor, Zfp133-ps, Syndig1, 3300002I08Rik, Gm14164, Nrsn2, Tm9sf4, Asxl1, 2500004C02Rik, Gm14216, Trpc4ap, Gm11454, Trp53rka, Gm20431, Peds1, ENSMUSG00000086348, Psma7, Ss18l1, Rbbp8nl, ENSMUSG00000102215, ENSMUSG00000105280, Gm38324, Mfn1, Gm37399, Slc33a1,
Tiparp, Tmem144, ENSMUSG00000093226, Gm10710, ENSMUSG00000074513, Gatb, ENSMUSG00000085527, Hdgf, Pmvk, Npr1, Sprr2b, Gm37001, Vps72, Gm12485, Gm43463, ENSMUSG00000085754, Slc16a1, Ahcyl1, Csf1, Gm12489, Atxn7l2, Sort1, Gm43099, Cfap276, Elapor1,
Tmem167b, Taf13, Dph5, 1700061I17Rik, Gm42777, Lrrc40, Gm43362, Gm24125, Bpnt2, Faxc, Gm11899, Cga, Unc13b, Tdrd7, Xpa, Nr4a3, ENSMUSG00000082613, Pakap, Ptgr1, Alad, Zfp618, Trim32, Cdk5rap2, Frmd3, Cntln,
Haus6, Gm12731, Cc2d1b, Gm12743, Faf1, Dynlt4, Med8, Szt2, Ermap, Mtf1, Zfp362, Rnf19b, Hdac1, LOC108168713, Snora16a, ENSMUSG00000105911, ENSMUSG00000080615, Gpr3, Cnksr1, Slc30a2, Pafah2, Clic4, Ldlrad2, Tmco4, Ddi2,
Zfp981, Park7, Mib2, Cfap69, ENSMUSG00000086528, Abcb1a, ENSMUSG00000114430, ENSMUSG00000080875, Rpl31-ps21, Gm43566, Gm43972, Tyms, Gm9970, Gm43811, Tmem129, Tacc3, Rnf4, Gm26647, Gm16223, Fbxl5, Ncapg, 1600023N17Rik, Adgra3, Gm42460, C030018K13Rik,
Gm43837, Smim14, Gm43552, ENSMUSG00000107195, Uchl1os, Bend4, ENSMUSG00000097840, ENSMUSG00000106832, Nipal1, Gm42575, Adgrl3, Uba6, Gm19619, Septin11, Gm43682, ENSMUSG00000089809, ENSMUSG00000098711, Gm27004, Lhfpl7, Gm42789, Dynll1, ENSMUSG00000086368, Gm13842, Lhx5, Lhx5as1,
Cux2, P2rx7, Clip2, Gm42884, Gm43372, Mospd3, ENSMUSG00000105408, Agfg2, ENSMUSG00000095016, Ttyh3, Actb, Bri3, Gm43690, Gm43924, Gm4876, ENSMUSG00000098525, ENSMUSG00000098874, Tnpo3, Lrguk, Zc3hav1l, Fmc1, Trbv13-3, ENSMUSG00000098683, Ndnf, Gm31520,
Gm44286, Gm22530, Gcfc2, Dok1, Pcgf1, B230319C09Rik, Isy1, ENSMUSG00000107561, Klf15, Tmem43, Chchd4, Srgap3, Gm44081, ENSMUSG00000108162, Tmem40, Gm43863, ENSMUSG00000093023, Gm44227, Slc2a3, C1rl, Gm18995, Gm19065, BC064078, Gm47861, Mansc1,
ENSMUSG00000084291, Etfbkmt, Mir295, ENSMUSG00000109549, ENSMUSG00000109594, Sae1, Zc3h4, Gm29442, Six5, Zfp111, Zfp94, Dmac2, Coq8b, Zfp607a, Timm50, Lhb, Ldha, Gm7336, ENSMUSG00000109021, Gm36011, Rgma, Fes, Gm45718, Sh3gl3, Gm45089,
Zfand6, Prss23, ENSMUSG00000097749, Swap70, Adm, Gm44777, Spns1, Pagr1b, Dctpp1, Sephs2, Gm44729, Zfp688, Gm39090, Gm32816, 2310057M21Rik, Zfp941, ENSMUSG00000099240, Cars1, ENSMUSG00000086828, Dhcr7, Fadd, Rps23rg1, Ctxn1, Ccl25, ENSMUSG00000109772,
Kbtbd11, Wrn, Ppp2cb, Prag1, Ccdc110, Lrp2bp, Irf2, 4930555F03Rik, Nat1, Zfp869, Lpar2, Ddx39a, 1700067K01Rik, Rtbdn, ENSMUSG00000110714, Ciapin1, Coq9, Gm45788, Cog4, Sf3b3, Nudt7, Gm27021, ENSMUSG00000074052, ENSMUSG00000110691, ENSMUSG00000110887,
Birc3, Cep295, Zfp872, ENSMUSG00000110759, Bbs9, Gm47772, Gm15606, Gm27219, Gramd1b, Jhy, Nlrx1, Apoa1, Npat, Atm, Isl2, Rbpms2, Gm47047, Gm22229, Irak1bp1, U2surp, Gm28424, Slc25a36, Cdv3, Gm28548, Dcaf1,
ENSMUSG00000090207, Naa80, Glb1, Tmppe, Oxsr1, Gm47121, Lztfl1, Prickle3, Gpr34, Timp1, Septin6, Gm9, Btg1b, Fsip2l, L1cam, Tafazzin, Dnase1l1, Gk, ENSMUSG00000099126, Fgf16, Tspan6, Morf4l2, Gm6451, Hsd17b10, Ubqln2,
Gm15159, ENSMUSG00000083166, Pdha1, Cops5, Rpl7, Eloc, D030040B21Rik, ENSMUSG00000099899, Kcnq5, Ptp4a1, Vwa3b, Mgat4a, Gm16151, Rpl31, Mfsd6, Osgepl1, Boll, Sgo2a, Atic, Fn1, Apol7d, 4933417E11Rik, Mreg, Tns1, ENSMUSG00000094768,
Prkag3, Armc9, ENSMUSG00000064696, Mir3535, Sh3bp4, Thap4, Ing5, Tsn, Dbi, 3110009E18Rik, Ccdc93, Gm8403, Gm37283, Csrp1, Gm37799, Gm26979, Gm28501, Glrx2, ENSMUSG00000102134, Pla2g4a, 1700025G04Rik, Ier5, Gm28694, Gm36975, Pigc,
Gm38304, Mir214, ENSMUSG00000091393, Atf6, Usp21, Gm18036, Taf1a, ENSMUSG00000077571, Mir664, Gm38268, Spata17, Gpatch2, Cenpf, Traf5, Gm26879, Gm38036, Lats1, Stxbp5, Adgrg6, Gm8355, Ect2l, E030030I06Rik, Mir7663, ENSMUSG00000112758, Gm10275,
ENSMUSG00000111620, Mfsd4b2, Mettl24, F930017D23Rik, Gm47022, Ranbp2, Pcbd1, Hk1, Hk1os, Ccar1, Zwint, Cabin1, Map2k2, Pip5k1c, BC025920, Sirt6, Gm48752, ENSMUSG00000098394, ENSMUSG00000099136, Ntn4, Ppp1r12a, Gm36283, Cct2, Mdm2, ENSMUSG00000112757,
Ppm1h, Ddit3, ENSMUSG00000092384, LOC139637967, Cs, Smarcc2, Mir8105, Mtmr3, Nipsnap1, Ap1b1, Ube2d-ps, Grb10, Fancl, Pnpt1, Snrnp25, Rack1, Gm12187, Canx, ENSMUSG00000049427, Irf1, Gm24582, Trim11, 2310058D17Rik, Borcs6, Fxr2,
Dlg4, Slc16a13, Arrb2, Tlcd1, Tmem97, Ccnq, Gm11199, Atad5, Myo19, Pigw, ENSMUSG00000096205, Mmd, Abcc3, Gm11535, ENSMUSG00000099107, ENSMUSG00000099133, Hoxb8, Gm11537, Snx11, Sp6, Wnt3, LOC115487808, Strada, ENSMUSG00000099125, ENSMUSG00000084978,
Fam20a, ENSMUSG00000078251, Vcf1, Rhbdf2, Baiap2, Gm11767, ENSMUSG00000093264, Kif3c, 1110002L01Rik, Asxl2, Bcap29, Ahr, Gm48236, Strn3, Rpl7a-ps1, Psma3, ENSMUSG00000114028, Gm39473, Zbtb1, Sipa1l1, Fcf1, Arel1, ENSMUSG00000113102, Asb13, ENSMUSG00000113755,
Gm48870, ENSMUSG00000065158, B3galnt2, Gli3, Sfrp4, Gm48356, H1f1, Gm11369, Dusp22, Gm11373, Gm47662, Fam50b, Fam217a, Gm49350, Slc35b3, ENSMUSG00000096932, Gm33630, Spin1, ENSMUSG00000112965, Lman2, Slc28a3, Zfp367, Nlrp4f, Zfp58, Sdha,
Ccdc127, Gm8447, Vcan, Atg10, Tbca, Rps18-ps6, ENSMUSG00000089488, Ccnb1, Sgtb, Gm48534, Gm3226, Pelo, Gm17509, Fam107a, Gm48600, Rpl19-ps4, ENSMUSG00000098694, Lrrc3b, B230110C06Rik, Oxsm, Gm47794, Top2b, Rarb, Gm48162, Gm21738,
Nudt13, Ccdc66, Gm7778, Bmpr1a, Gm49364, Gm15222, Gm49096, ENSMUSG00000087754, Pip4p1, Vmn2r-ps111, Slc39a2, Gm43766, Ngdn, Mcpt-ps1, Micu2, ENSMUSG00000097303, ENSMUSG00000114720, Gm26969, Esco2, Mir1971, Pcdh17, Gm49062, Gm9275, Gm48964, Mir17hg,
Tgds, Sox21os1, Clybl, ENSMUSG00000115356, Drosha, 6030458C11Rik, Gm49296, Gm49091, Laptm4b, Emc2, Gm10373, Rad21, Gm49229, Ndrg1, ENSMUSG00000091412, Chrac1, Gfus, Tonsl, Commd5, Gm35933, Rbfox2, Sack1f, Tcf20, Samm50, Gm41392,
Pfkm, 4930578M01Rik, Tmbim6, Racgap1, Nr4a1, Atg101, Spryd3, Atf7, Atp5mc2, Hoxc13, Hoxc4, Pmm2, Tmem186, Socs1, Mapk1, Slc25a1, ENSMUSG00000087556, Yeats2, 2510009E07Rik, Gm15651, Gm49624, Ccdc50, Gm26569, ENSMUSG00000116793, Senp5,
Muc13, Rabl3, Gtf2e1, Ndufb4, Cd200l1, ENSMUSG00000087732, Cblb, Gm22422, ENSMUSG00000076360, Tfg, Epha3, Gm49660, ENSMUSG00000102562, Gm32624, Krtap27-1, Hunk, Kcnj6, ENSMUSG00000117289, Bace2, Ripk4, Gm21926, Arid1b, Fndc1, Gm24794, ENSMUSG00000116614,
Gm50433, Bicdl2, 9530082P21Rik, Kctd5, D330041H03Rik, Snord60, Noxo1, Gfer, Unkl, Sox8, Cerox1, Gm20468, Hmga1, Gm49774, Scube3, Cdkn1a, Akap8, Rps18, Vps52, Gm25744, 1110038B12Rik, Hspa1b, Abcf1, Pla2g7, Dlk2,
Pex6, Gnmt, Prickle4, Nfya, Oard1, Crb3, Gm9320, Snord53, Lbh, Memo1, Gm18649, Cox7a2l, Six3, ENSMUSG00000098323, Bambi, Rab18, Npc1, Ino80c, Gm22870, Sft2d3, ENSMUSG00000097363, Apc, Nme5, ENSMUSG00000088059, Mir1949,
Paip2, Ankhd1, ENSMUSG00000102836, Pcdhb11, Nr3c1, Spink1, Gm43425, Gm50263, Kcnn2, Gm50231, Ftmt, Rbm22, Chmp1b, Atp5f1a, Haus1, Zfp236, ENSMUSG00000089744, Gm50204, Gstp3, Pacs1, ENSMUSG00000098865, Neat1, Tm7sf2, Rps6ka4, Gpr137,
Bad, Dnajc4, Ttc9c, Myrf, Pcsk5, Apba1, Pten, Rpp30, Hectd2, Btaf1, Gm50150, Pi4k2a, Erlin1, Gm50442, Ins1, ENSMUSG00000097636, Plekhs1, ENSMUSG00000118178, Optn, ENSMUSG00000025783, Fbh1, C1ql3, Gm37356, Trdmt1, Gm25147,
4921504E06Rik, Yme1l1, Mastl, Spopl, Sapcd2, Snapc4, Dipk1b, Urm1, Pomt1, Cdk9, Mir2861, Mir3960, Ttc16, Ptrh1, Niban2, Gm13523, Ralgps1, Stom, ENSMUSG00000086603, Gm13581, Mir6335, Fastkd1, ENSMUSG00000085439, Gm13664, ENSMUSG00000086546,
Prkra, Gm22652, Or4a81, ENSMUSG00000111071, Cstpp1, ENSMUSG00000084460, Hipk3, Depdc7, Gm13900, Lin7c, ENSMUSG00000103562, Pdia3, Catsper2, Ell3, Bloc1s6, ENSMUSG00000086637, Snord110, Ddrgk1, Ankef1, Psmf1, Sox12, 6820408C15Rik, Dusp15, ENSMUSG00000084897, Acss2,
Rbm39, Mafb, ENSMUSG00000053353, Spint4, B4galt5, ENSMUSG00000085914, ENSMUSG00000080415, Gm26489, Dnajc5, Tcea2, ENSMUSG00000104092, Hps3, Ect2, Pld1, ENSMUSG00000065361, ENSMUSG00000102505, Actrt3, Slc7a14, ENSMUSG00000106584, Zfp267, Gm11548, Gm26404, Gm42751, ENSMUSG00000105258, Ufm1,
ENSMUSG00000048916, Etfdh, Pdgfc, Gm37207, ENSMUSG00000084433, Dap3, Trim46, Cks1b, Il6ra, Gm42809, Slc27a3, Pi4kb, Rbm8a, 6330549D23Rik, Gm43222, Gm15471, ENSMUSG00000088016, ENSMUSG00000105355, Gm12523, Gpsm2, Slc25a24, Gm19391, A930005H10Rik, Gm43106, Gm6649,
Extl2, Gm42457, Gm42893, Dpyd, Ptbp2, Gm43011, ENSMUSG00000105469, Fam241a, Gm43522, Lef1, Gm43036, Ddit4l, Rap1gds1, Ctbs, Gm42949, St6galnac3, 1810013D15Rik, Cth, Slc26a7, 1700025O08Rik, Gm28448, Ufl1, Gm11901, Gm11922, Bach2,
Mdn1, Cfap206, Ube2r2, Kif24, Nudt2, Cimip2b, Gne, Epb41l4b, Rgs3, Col27a1, Gm11221, Gm25899, Hacd4, Cdkn2a, Gm12667, Zyg11b, Zfyve9, Kti12, ENSMUSG00000082771, Dmrta2, ENSMUSG00000085256, Mknk1, ENSMUSG00000087228, Ctps1, Clspn,
Iqcc, Pum1, ENSMUSG00000070717, Snora44, Rcc1, 1700029M20Rik, Eloa, Asap3, Fbxo42, Epha2, ENSMUSG00000093180, Rsc1a1, Aadacl3, Gm42346, Mthfr, Clcn6, Gm13200, Ciroz, Lzic, Nmnat1, Tprg1l, Gnb1, Cldn12, Steap4, ENSMUSG00000105068,
Lrrc17, ENSMUSG00000106133, Abcf2, ENSMUSG00000089475, ENSMUSG00000106558, Mir3473e, Gm43312, Maea, Cc2d2a, Gm43182, Gm43178, Gm42635, ENSMUSG00000083100, ENSMUSG00000106768, 1700126H18Rik, Scfd2, Tmem165, Gm42666, Cracd, ENSMUSG00000106611, 1700031L13Rik, ENSMUSG00000090468, ENSMUSG00000105801, Hnrnpd, Aff1,
Nudt9, Mn1, Acad10, Brap, Tctn1, Gm15842, A930024E05Rik, Bcl7a, Ncor2, ENSMUSG00000105271, Nipsnap2, Auts2, Gm42885, Gm43493, Zfp68, ENSMUSG00000064694, Zfp316, BC030343, ENSMUSG00000106473, Gm15408, Gm43151, Peg10, Gm20714, ENSMUSG00000098570, ENSMUSG00000098791,
Strip2, ENSMUSG00000080336, D630045J12Rik, Cntnap2, ENSMUSG00000085412, Hoxa4, Fkbp9, Vmn1r4, Prdm5, ENSMUSG00000085689, Gm44233, Gm44281, Eif2ak3, Mob1a, ENSMUSG00000106784, Eefsec, Tpra1, Tafa1, Gm44439, Gm44441, Efcab12, Zfp248, Rad52, ENSMUSG00000097831, Il17ra,
Gm16557, Tpi1, ENSMUSG00000101162, Rpl18-ps2, ENSMUSG00000098268, ENSMUSG00000094750, 4933406J09Rik, Sspn, Mrps35, Leng8, D030047H15Rik, Clcn4, Vmn1r78, Zscan22, Gm45508, Vasp, Clasrp, Tomm40, Mrps12, Sars2, Zfp30, Lrfn3, Psenen, U2af1l4, Gm49396,
Krtdap, Gm45094, Gm44573, ENSMUSG00000108783, ENSMUSG00000109111, Mir150, ENSMUSG00000110279, ENSMUSG00000076036, Gm44560, ENSMUSG00000077191, Tjp1, ENSMUSG00000109329, Sv2b, Klhl25, Polg, ENSMUSG00000108599, Vps33b, Crtc3, Platr32, A530021J07Rik, 2310010J17Rik, Ccdc90b, Pcf11, Rab30, ENSMUSG00000074024,
Gm15416, Ints4, Gm45186, Uvrag, Gm45185, ENSMUSG00000110195, Or51ac3, Fhip1b, Cavin3, Gm45667, Gm45378, Usp47, Rps13, Rps15a, Gm44763, Gpr139, Thumpd1, 4930505K13Rik, Gm30717, Pagr1a, Gm38321, Mcoln1, Gm6410, ENSMUSG00000109271, Cars2,
Sox1, Erlin2, Tex24, Mak16, Rbpms, Vps37a, Mtmr7, AY512931, ENSMUSG00000110047, Cpe, Mir7240, Eps15l1, Gm45779, Tmem38a, Lsm6, Anapc10, Abce1, Gm45431, Rnf150, Elmod2, Scoc, Gm26887, G430095P16Rik, Rbl2, Gm45332
